Gene list: superficial stratum of r3BL
Species: Mus musculus (genes given as human orthologs)
Database: Harmonizome dataset Allen Brain Atlas Adult Mouse Brain Tissue Gene Expression Profiles
Set type: tissue
Association: gene-tissue associations by differential expression of gene across tissues
Measurement: gene expression by in situ hybridization

High expression (741):
LRRC14B, CIDEA, RPRD2, GRAP, BUD23, CHCHD2, STAT2, PRRT4, GABRP, CYB5D1, POMT1, MAK16, TCF15, MOGS, BRIX1, ARHGEF18, MBTD1, SLC7A2, TUBA1B, TPD52L3, TSEN2, MTA2, AP4B1, TMEM150B, KCNQ4,
PWWP2B, BLOC1S6, REG3A, SNRNP35, TRAF1, DNMT3L, TRAPPC2, MINDY2, TBC1D2, ERICH1, USP25, CBY2, TEPSIN, MAP1B, MVB12B, TSKS, DYNLT1, PPL, RNASEH2C, FCHSD1, PHOSPHO1, G6PC2, TMEM207, ICAM4, KLF12,
FSAF1, WDR41, GFRA4, GET3, XKR6, AREG, DTX3L, ZMAT5, CUEDC2, TGM1, CCDC198, LSM4, PLIN5, FAM78A, C11orf52, SLC7A10, KLHDC9, ASPRV1, CADM4, ST6GALNAC1, ARL14EPL, CDCA7, TNNI3, STYXL1, INO80D,
FKBP11, GXYLT1, HMG20B, KCNH6, UBE2M, C19orf81, PCYT2, SGCA, PRELID3B, UBE3D, DNAJC15, RNF113A, TPGS1, NSUN2, GTSF1L, UFD1, OR51I1, WNK1, MPV17L2, MUTYH, KDM2B, LGMN, MOCS3, SH3BP1, NOL12,
SLC29A2, DDX51, LIPM, NGDN, TEX55, ZNF839, RND3, TEX26, LYZL4, CBR1, RDH14, ZNF335, WDR5B, PSMG1, CRIPTO, ZNF800, ABCC10, ZFP30, RNASEH2A, TMEM50B, GCGR, AGPS, GDF2, CCDC70, ENTPD7,
RASSF6, KCTD15, PFN3, TEAD4, VANGL2, KIF3B, POLR3D, ARMCX1, MTIF3, DPPA4, SMG9, ABCA2, SOWAHD, NOP14, ABCA6, RNASE13, GSTM4, HSD17B2, EPPIN-WFDC6, CDCP2, METTL13, TCIRG1, KCNRG, TXNL4A, MRPL12,
DLGAP5, PROSER1, RCBTB1, CAVIN3, IL23A, TSLIG3C, HSPB2, COPE, ACE2, CAPRIN1, GARS1, STK24, AQP9, UPF3B, RBM46, AGMAT, MALSU1, CYREN, FLNC, STAR, FGD6, TLR6, KATNIP, MACROD1, NEUROG1,
ADAMTS7, DMAP1, LDHC, SIMC1, TMEM213, LAMA5, HFE, RAB8A, ECHDC1, TOPBP1, RWDD1, DAZAP2, NUDT7, OGFOD2, OSBP, CAPZB, EML4, CPA2, TIMM9, NEDD9, FLT4, ALG8, TJAP1, CCDC87, LITAF,
CDV3, FAT1, TTN, RPS6KB1, NABP1, NDUFB4, ELMO1, BORA, LZTS2, ACTC1, APOH, LYPLA2, FBXL18, ARHGEF10, METTL14, NEK5, NIPBL, NR1D2, ESRP2, MRPL21, OMA1, COX4I1, GTF2F2, PKMYT1, RGL2,
USP20, ZFAND2A, MRPS22, KASH5, CFAP221, YTHDF3, BPGM, MAP3K9, DNAJB8, ITPKB, SNX20, SERPINB1, KLK8, NARS1, STAM, IAPP, MIEN1, SPDYA, TIGD3, DET1, NINJ2, DHDH, COL13A1, ETFBKMT, RABL3,
KAT2B, GPSM1, ATP1B3, PPP1R14A, SEC14L4, ATXN7L2, FANCI, TMCC2, COX5A, TMEM234, ZGRF1, MAP2K6, VAX2, RECQL, GDAP2, P2RY2, RXRB, ACER2, PAIP2B, NTMT1, SAP30L, LY6G6D, TUBB4A, PPP1R3G, SCN3A,
VIRMA, ATP1B1, LRRIQ4, LRRC61, LETM2, CHD6, BTF3L4, CPT1B, ENPP6, STK10, PRAF2, RARRES1, KRT25, CSF2RA, DIS3, GRM8, TMCO6, HOXD9, CEND1, GZMH, DNAI7, ATP10B, MRPL51, QTRT2, ANAPC1,
MSR1, FES, VILL, TRNP1, CARNS1, SYNJ2, ACOXL, SECISBP2, BCL7B, TMPRSS11F, NFASC, UBE4A, TRAPPC1, B3GALT4, S100A14, RUBCN, INTS1, FGF1, CASP14, MAP3K13, ARMCX2, PHLDA2, GOLT1A, UQCRHL, WDR75,
MTRR, ABCD1, FLYWCH1, B3GNT7, DMRT3, TREH, CD2AP, MAPK8IP2, NUTF2, WDR91, SLC27A3, GFPT2, TTYH2, BFAR, GALK1, KCNE4, FAM168B, RNMT, OR51T1, HAPLN4, RFC1, VWCE, LIME1, RABEPK, SUPV3L1,
MME, EHMT2, ZNF263, SCAMP2, SALL1, PEDS1, OR8H1, ATP6V1B1, CNTNAP1, HIGD1A, NDUFAB1, TNK2, CD200R1, DCP2, RBL1, FAABTP, HIBCH, GRHPR, SLC2A8, PFKFB2, SYK, RAP1GAP2, SLC35C1, TSFM, PEX13,
HYCC1, ARB2A, OR7C1, DNAJC24, LBH, TRMT5, SLC19A3, MAB21L1, ABCA3, CKM, SLC27A4, TEDC2, DGKK, MATN1, RAG2, LCK, SEC11C, ZFYVE1, CCDC181, COQ10A, ZC3HAV1, ASB12, SLC4A9, MPST, MAP7,
RPL37, TRNT1, TUSC1, BEND5, EFR3A, BCL2L15, PRSS23, MRTO4, CEP290, TMPRSS5, C10orf88, FBXO32, TMEM14C, SKP1, CDC25A, PCSK9, KCNJ14, VPS53, TOP1MT, SMURF1, RIOK2, RPL13, CASKIN2, PMS2, ZCCHC2,
SKA2, IPPK, C9orf72, NME1, POPDC3, ZSCAN21, THRSP, TMEM102, VPS37A, ADAMTSL3, CHST9, EDF1, DUS1L, EIF1AX, C8A, ZNF2, ALPG, WEE2, SCRT1, UPK3BL1, CGRRF1, GNMT, TOR1AIP2, KLK7, SCRT2,
UCKL1, TMPRSS12, RIPK1, MROH6, SMAD2, ZNF449, PRKCI, CCR3, HAPSTR1, AKAP10, EID3, OSBPL6, MS4A6A, SCRN2, WWP1, NCAPH2, USP6NL, IL17RB, NOL9, ANTXR2, DNAAF5, LHFPL4, EP400, TOB2, CPLX4,
NR1H3, MYLK, MYO18A, KLHL24, SMYD1, SALL2, TMEM106A, HAGH, TMEM86B, EIF2B4, NAA10, TSPAN17, PARVG, AKAP14, CDK2AP1, SMARCE1, MRPS9, RARS1, CD2, KCNJ16, ITPRIP, KNSTRN, H2AZ1, DIAPH1, CCDC9B,
SCN4A, RIOX1, CDK15, GUCD1, CDC42EP1, NDUFA5, ALS2CL, LOC390937, EIF1AD, FTSJ1, WDR72, SNTB2, APOBEC2, TMEM219, PTGDR2, MEF2B, WWC2, PNPLA2, RABGEF1, CRTAC1, GSR, CYCS, TRMT10C, THY1, TRADD,
ATP5MG, CCDC66, OLFML2B, PMP22, GHITM, S100A16, YWHAZ, TATDN1, BRWD3, GYS1, MPC2, TSEN15, CLPB, AWAT2, ZNF770, RPS4Y1, HES6, CISD2, RPS20, APOBEC3B, C2orf76, BDKRB1, RSL1D1, RASGRP4, TMEM215,
KRT13, LDLRAP1, HTRA3, TARS2, HTRA4, PAFAH1B1, TBC1D8B, ZNF106, TINAGL1, BLVRA, NDUFV2, VEZF1, NME6, SLC25A30, CCDC110, EXOSC5, TEN1, MAT1A, NDRG1, ABCA5, CDC5L, PFN2, IL12B, LLPH, TMIGD1,
PADI2, HECA, RNASE4, EVC2, CREB3L2, UBE2F, FASTK, GPAA1, FAM221B, CRYGD, RBM18, ARHGAP35, LRRC75B, LIPF, PAQR4, PIPOX, SHISAL2B, VEGFB, SYT15, TMEM147, OR4B1, PICALM, SEPTIN6, ZDHHC3, DUSP22,
INCA1, MSL2, GJB1, GNAT1, LRBA, PRMT3, DNAJC8, RRN3, ANKRD33, DNAJC18, MRPL47, MPLKIP, MPND, RSAD1, MTHFD1L, VWA1, ZNF420, OPA1, SGO1, SPMIP10, ANK1, CHDH, SPSB2, ACO2, FLYWCH2,
NDUFS6, TAF6L, PSAT1, SAMD3, PCDHB11, GPCPD1, LRRC26, ALG14, STIM1, RPS6, SFRP2, PNPLA3, KYAT1, ACYP2, MDFIC, PPAT, CSRP2, TBC1D10B, ADRA2A, ZYX, ECHS1, GLE1, NECTIN4, SLC25A45, CPVL,
VSX1, GJD2, TRIM38, OAZ2, CMC2, SPEF1, COL14A1, LTB, CREM, ACTG2, SLC45A4, ORC1, FCHSD2, ADAMTSL5, RFX1, KIF22, STAT1, CIMAP1C, IP6K3, HYAL2, CFAP184, ST3GAL3, ADH7, NDUFA12, CCRL2,
EPC2, GTF3C1, SF3B4, CTNNAL1, SHMT2, DGLUCY, PFDN2, PGLYRP2, SLC7A14, OARD1, TRIM68, ETAA1, SERPINA12, EMILIN2, ELP5, DACH2, NEK4, TMIE, MRGPRX2, ECSIT, ADAM28, ANKH, SSTR3, LAP3, OCSTAMP,
LMO1, PPP4R1, CPN2, NUDT2, PCOLCE2, SLC2A9, NUAK1, ISG15, EGF, GPR84, SLC36A1, VWF, NPC1, PARD3B, MRPL45, XAF1, RAB13, C3orf62, EPRS1, HSD17B13, TNNI1, APLP1, CYP1A2, MTHFD2, SLC2A5,
SPATA13, HAGHL, MMP1, CARHSP1, EMG1, KCNH2, SERPINA6, MANBAL, MRPL39, DPM3, PDHB, SNRNP25, CETN2, RCSD1, HDAC9, ZNF276

Low expression (756):
DTL, TCEANC, GPR3, CBFB, OR8D4, CRIP3, FAM124A, AMPD1, GALNT15, MIXL1, GABRG3, PCDHGB4, KCNG3, SLC35D1, GPR33, MAP3K19, RFX6, KL, AWAT1, MYO1H, PSMD8, FER1L5, COL4A1, ADAMTSL1, SMAGP,
H2AC15, ADAM32, SLC16A5, HFM1, DZIP3, DEUP1, SLC39A1, AMN1, C12orf57, STRA13, HPCAL4, SAR1A, YPEL1, CBR4, MAP3K5, PCDHGA3, LAX1, DUSP2, GAS2L1, RECQL4, MRO, SLA2, CLEC4G, UCHL5, AP3B1,
INS, TXLNB, CCDC138, BIN3, SLC46A2, CDH12, ARGLU1, CFAP97, ALOX12, KAT2A, SEMA3G, RYBP, ACSS1, FOXC1, DCLRE1A, PCDHA6, SNX31, MARCHF9, HEXA, FSHR, CNOT10, RCN1, AP1S3, OR2T6, GAS2L3,
SSMEM1, GTF3C4, SCML4, UHRF2, MYO1E, FAM227A, FAM53C, TTLL6, SURF6, RPRM, DXO, SLC12A4, MPP7, ACKR2, CPNE7, NUMBL, PCDHGB2, GNG12, UTP18, RRAS2, POLQ, NMRAL1, DIPK1C, SNTA1, ASTN1,
C17orf67, NRARP, C11orf96, PALM3, KCTD20, TNNT2, TBC1D1, TCF20, ATXN7L1, ARL4A, ANKRD46, SYCP1, CPSF6, SEC14L3, SPINK8, DNAJC17, MYL1, SLURP1, MRPL11, ZFP28, SYNPO, PREX1, MFSD11, FOXF2, MSX1,
TMEM139, RNF215, SUSD4, SNRNP40, TVP23B, CYBB, SEPTIN5, TDO2, RABGAP1, OSR2, NACC1, ITCH, SLC9A4, ASAH1, TEX11, FSIP1, C9orf40, EGLN1, PRKG2, KCNK7, CTDSPL, TMEM237, MAN1B1, PSME3IP1, DPEP2,
DYNC2LI1, NLGN2, KDM6A, STUM, C1QTNF9B, PPIC, SPOPL, PSME1, MIER2, SLC25A44, FAM161A, ISM1, EVA1B, ANKRD6, OTOG, ANKRD52, SARAF, FBXL19, SYT16, FGD5, RBM44, COL9A3, SEMA6C, PDE7B, LTBP1,
CFP, CCDC89, ERBIN, EGR3, OSMR, DCTN4, PICK1, KREMEN1, DRC9, EPHA3, ASIC2, SDAD1, UCP1, ARL13A, PHACTR2, COG4, AK7, IGF2R, KYNU, LMTK3, CYP2C18, TOLLIP, ARMC10, SNAI3, CA11,
MSL1, CNST, EPHA6, MDM4, PRG2, ZMYND8, SFXN3, KRTCAP3, SLAMF1, FAM217B, PREX2, CLCN1, HMGB4, PDCD4, IL18RAP, GNRHR, MTCH1, UBTF, PCDHGC4, GPR20, PCDHGB3, SREK1, HEG1, SLITRK6, GRIA1,
RAB12, IGSF5, HDGFL2, SNX33, ZDHHC16, ALKBH8, TBC1D25, ARSB, KRT84, SPG21, GDF1, CCDC90B, FCGBP, SAMD5, AASS, PRELID2, KRT32, RB1, RAB28, LEP, TOR3A, PCDHGB7, ENC1, ANKRD34A, SRA1,
NPEPL1, KCNA4, TET2, DDOST, NLN, SLC37A1, ZNF688, CEBPD, LOC102288414, ATP2B1, GABRB1, BPIFB4, MESP2, FSTL4, NCF2, STARD7, NBEA, C10orf53, REM1, FUT9, QSOX2, ZMYM3, C12orf60, SPHK2, ACVR2B,
ENPP1, TRPC3, AQP5, NGRN, METTL3, NAGS, ZNF341, MCOLN1, AJAP1, GPR132, FJX1, GNAI2, LURAP1, XRRA1, IGFBP4, ZNF277, DPY19L3, ALG10, HPS1, ZFX, PPY, ZNF76, CD300LF, WDR77, RGN,
SLX9, MEAF6, RRP15, ADGRD1, PCDHGB1, CLMN, FGF13, PJVK, TERB1, IPO5, MAN1C1, CEBPE, CARD19, PLA2G4F, BHLHE23, CDK5RAP3, GREB1L, EPHX3, NELL2, SMTNL2, GHDC, TMEM68, IL10RA, NEUROG2, SLC35F1,
ADORA2A, EFNA2, FXYD7, DUSP9, PHETA2, ARAP2, FOXN2, LRR1, MAST4, NWD2, LFNG, TSSC4, MPIG6B, ZNF292, ZW10, CNOT8, FAM81B, PTPN5, UBA2, ID2, RCVRN, CYC1, PRDM14, RUSF1, JPT2,
CLTRN, ARHGEF39, INTS15, SLC39A6, HNRNPR, H2AC4, ABHD15, PXMP2, SRI, INTS14, TOB1, PIBF1, WASF1, ZNF428, HAO2, CRTC3, ACMSD, CHERP, IFIT2, CDIPT, MRPL27, RBFOX2, SP2, SLC35F3, LARGE1,
CENPO, PIRT, NLGN1, MPHOSPH10, NT5M, CHST11, LMBRD2, B3GALNT2, SPRYD7, PCDHGA4, PLEKHH2, PPP1R3B, SLCO6A1, ADAM29, KLF6, CCDC117, TSLIG2, OR5J2, FLVCR1, CKAP2, FRAS1, ALPL, PCSK2, HEY1, SPATA25,
OR10A2, SIPA1L1, REG1B, HNRNPF, SCIN, CSNK2A2, SHISA2, SIX5, PRSS57, CNTNAP3, NHLRC2, ARL6IP5, NLGN3, MTA1, DRD1, LAMP3, PRRG3, PPP1R12A, RTN1, TRIM11, RPRD1A, OR1J1, TRIO, SUPT5H, FAM167A,
GLCE, PGC, RAP1B, CLDN22, CCK, C1orf21, FSD2, TMEM217, SH2B1, DTX2, CPNE5, DUSP6, PEX7, SULF1, NTN4, GSTM1, STAG3, MEGF10, PEX11A, PPP1R11, ZER1, ANKS1B, PPP4R3B, DNAH9, TCP11X2,
HYOU1, AP1G1, SIL1, RNFT2, BCL3, CLK4, PEX26, NPAS2, TAF6, GLI2, SH2D6, PTX4, CYLD, MARVELD1, GORASP2, RGS12, GNL3L, PTCRA, DNAL1, NR3C1, ARL11, H2AZ2, CNEP1R1, MACO1, DDX11,
PRPSAP2, PDX1, BTG2, DAGLA, LBX1, ZNF597, FLRT3, NRXN1, MSH3, GNB4, BCL9, FAM117B, CRY1, GIGYF1, HPSE2, SNAP29, PCDHB1, SPINT2, ZNF182, PAQR6, NUS1, TMEM47, ZC4H2, BRMS1, SSR4,
NPNT, ACP3, HIC1, PRF1, HSD17B14, BPIFA3, PNISR, ABTB1, PTPRA, CSRNP3, ALDH4A1, GPRASP1, HGS, CDHR1, C6orf163, UTP15, PSD2, RNH1, BRCC3, AGAP2, ALAS2, OTUD4, CCDC177, KMT2C, TSPAN13,
ZBTB7C, RBM15, TMEM108, ANXA7, TP73, ZNRF1, SERGEF, SACK1C, PLEKHA5, GOLGA2, WDCP, PCDHAC1, NT5DC3, ECRG4, MAPK4, SEPTIN12, DUS4L, GPC4, ARPC5, LACC1, ZNF488, GLDC, LAMA4, FUCA1, CHCHD4,
NKPD1, ADAMTS10, RMDN1, POLI, LY6G5B, PARVB, PHF13, C16orf96, YES1, PCDHGB6, VANGL1, RDH10, MSGN1, SLITRK3, SESTD1, STK38, DTX1, MRPL40, LYSMD4, FBXL3, TECTA, CNOT3, COG7, PPIL6, SEC24D,
TMEM190, WDR73, JADE2, NAT8, GRB14, GPA33, CFAP141, TBX4, CTRC, MIDN, PPP3CC, PDSS1, BLVRB, SH3RF1, HIPK2, NOP58, DTX3, OR4K2, PCOLCE, HELZ, TJP1, KBTBD12, STOX2, ANAPC7, SETX,
ARNT2, TULP3, OR1I1, LDLRAD4, C8orf76, TRIM40, RBBP4, CABLES1, CDC42SE2, LDHA, CWC22, STON2, GPT2, IFI16, DRC1, JAM2, ACTR1B, MIEF1, ARFGAP2, PHF3, BBOF1, GM2A, IL7R, CCN1, ZCCHC18,
DNM1, EIF5A, GRM7, USP31, SERAC1, ADCY5, COQ4, SYT9, FAT3, RNF7, BTG1, KDM2A, TWIST2, CCDC47, CPSF1, FMN1, TMX1, SLCO2A1, PHF2, SDHB, TTYH3, OPN3, PDZRN4, DAO, ELF1,
UBE2B, THRB, SAFB, ZBTB10, BEX4, SLC16A2, PRPF38B, FBXL16, CSTF3, RBL2, FAM229B, TRPV1, GPRIN1, CACNA1D, SLC30A7, NPY, NPVF, DNTTIP1, UTP25, ZDHHC14, TRUB2, DDX6, HUS1, GEN1, VSIG8,
ZC3H11A, HMX3, SYCE2, GNG10, OR4K1, PRPH2, CDH15, MATK, EPG5, PDGFC, HM13, ARHGAP20, S1PR4, PRKX, GREM2, PNLIPRP2, CHAC1, TET1, PBX2, FEM1B, MC3R, CCDC134, FAF2, SRARP, ARID1B,
NEDD8, GPR50, ADNP, RTTN, SLC1A5, OR6A2, ADGRL3, SBF2, GARNL3, PPP1R2, SLC35D3, OTUB2, NCOA3, TBC1D12, SETDB1, SPACA1, SPATA24, WSB2, FAM181B, COMMD3-BMI1, SGIP1, PNMA3, PSD, LYAR, GLIPR2,
ZWINT, RPL17, SLC22A13, LOC100652824, DPEP3, NFIA, TFCP2L1, F13A1, SESN2, GJA5, EPS8L2, CXCR1, HPGDS, RBM5, ERGIC1, RHBG, MEIOB, BBX, LY86, DNAAF6, AVL9, MED26, PTPRT, OR10J5, YBX3,
GRB2, TYRP1, STAT4, PCGF1, OVCA2, SEMA4C
